Organism: Schizosaccharomyces pombe
Source: PomBase single-locus phenotype annotations

Genes whose perturbation gives this phenotype (2):
- hop1 (synaptonemal complex-associated protein hop1): hop1delta (deletion, Other) PMID:20123974
- ctp1 (CtIP family endonuclease): ctp1delta (deletion, gel electrophoresis) PMID:18378696

Phenotype: increased number of double-strand break sites during meiotic cell cycle
A cell phenotype in which the number of sites of double-strand breaks in DNA is greater than normal during a meiotic cell cycle.
Identifier: FYPO:0003544
Synonyms: accumulation of double-strand break sites during meiotic cell cycle; increased number of meiotic double-strand break sites; increased number of meiotic double-strand breaks
Parent terms: is a increased number of double-strand break sites
